Field CA2, stratum radiatum
Mus musculus (genes given as human orthologs), Harmonizome dataset Allen Brain Atlas Adult Mouse Brain Tissue Gene Expression Profiles

Set type: tissue
Association: gene-tissue associations by differential expression of gene across tissues
Measurement: gene expression by in situ hybridization

High expression (379):
SLC9A2, FYB2, GNPTAB, EPS15, PHF14, SH3RF1, RCHY1, PHF20, ARHGEF26, CNIH2, SEMA3E, TOMM34, TGFB2, HTR3A, KSR1, PDE11A, AK4, CPT1C, SPINK8, DARS1, ACKR3, LPL, ARPC5, FIBCD1, CSTF2T,
NEUROD6, DIO3, RGS14, HINT3, CERS1, CHST11, CCBE1, PRKCA, ZDHHC23, PTPRG, LATS2, RPL7, PRKAG2, TPM3, RBM22, CHRD, ZER1, ARL15, ALAS1, GPR161, FOXG1, STIM2, CPE, GSTO1, PRICKLE2,
ARHGAP39, ZNF277, PTP4A2, DYRK2, SLC36A2, PCDH20, MCUR1, KIF1C, ENTREP2, CHST2, LARGE1, PKP2, CIDEA, GABRA5, PFN1, KCNJ6, ARF3, ELFN2, NBEA, SLC9A4, PORCN, CTTN, FGF5, PIBF1, CYC1,
DOCK4, PAF1, PPM1E, ERRFI1, SLC8A1, ADCY9, SLC4A7, RTP4, ACTR3, SEPTIN9, BRAF, RAB3IP, KPNA3, SSTR4, KIFBP, PLXNA1, FLAD1, PYGO1, TNRC6C, THPO, PARP1, TNMD, NR4A3, DGKG, GRIA1,
SCN8A, EHD3, PRRC1, OLFML2B, FER, ST6GALNAC2, SLC1A1, MAS1, GRIN2A, MATN2, IP6K1, SHISA6, EFNA3, SERTM1, EGLN3, CDH11, RNF182, ARHGEF25, USF1, PCDH19, SIPA1L3, SEPHS1, GRIK4, COPZ2, RNF128,
RAB5C, COQ8A, OGFRL1, UBE2G2, IQGAP2, BCL9, TCF4, AKT3, SNX2, GPD1, HABP2, IPMK, HMCES, ELK1, SLC41A1, LRRN2, GABRB3, NGF, HARBI1, IPO11, SLC44A5, PIK3R2, MCU, SLC26A4, API5,
IFNGR2, CACNG8, DNAH9, ZRANB3, CRMP1, OR4D5, MLF2, NAA35, TSPAN13, SNCA, SUSD6, TRIM23, FAAH, BMAL2, PIP4K2C, MAP2K4, U2AF2, AFDN, NSMCE3, UNC5A, CRIM1, CHIT1, MGAT4A, TSPAN3, FGF2,
KLHL27, CFAP45, TRPC4, RPF2, CNKSR2, RAB26, CCNA1, SLC35F5, RPL22, MRPL53, ITGBL1, ZFC3H1, GLRX2, NFIB, MRPL11, GABRA2, SIRAL2, DSTN, ATP6V1F, NRP1, DYNLL1, MYO3A, ZEB2, BRD9, SH3BP5,
SLITRK4, KBTBD7, KCTD12, CDK14, JPH4, NEK1, OCIAD2, NT5DC3, SCHIP1, CAMK1D, RAPGEF5, LY6E, CSTF3, ABCE1, EPHA4, THBS3, FBXW4, RAPGEF2, MINDY3, GALNT17, ESYT2, CAMTA2, SYCE2, QTRT1, SLC2A6,
MRPL30, HPCA, CCNG2, ORC2, MIMS2, ARHGEF28, GRP, CD8A, CHCHD5, ERN2, PIP5K1B, PPP1R9B, AK5, TBC1D1, COMMD1, THBS4, CD40, NVL, MAPK7, ASIC2, SOWAHA, GSE1, RNF122, MYO5B, FYN,
QRICH1, INSIG2, MSRB2, FOXN2, LCLAT1, TMOD2, GBP3, KLK8, MMD2, GCFC2, WASF1, LZTR1, OPA1, HNRNPAB, NPR3, CLSTN2, CALHM5, DSCAML1, ORAI2, GRID1, STARD5, GMPPB, CSNK1A1, RAB8B, COL20A1,
IL1R1, BZW1, RECQL4, CLCN3, SLIT3, H2BC4, ZXDC, MTX1, RMND5B, ADNP2, ATP13A3, TM9SF3, YEATS2, TMEM167B, ECHDC2, DHRS7B, ADNP, GNAO1, SELENOW, RUNX2, SMOC2, NFKBIZ, FKBP8, TNFRSF25, MED10,
PJA2, PPP1R15B, DDN, CLOCK, ABI1, CBL, NR3C2, IGFBP4, TRIM35, WDR1, TIPE3, STK38, GPT2, PDHA1, ZDHHC7, ABHD17C, LDHA, DDHD2, GALNT16, PPFIA2, OSTM1, AKR1C4, FGFR1OP2, BORCS5, VPS35,
ACSL4, ARPC2, VPS26A, TRIM2, TRAIP, TLE3, NUMBL, HUNK, NCKAP1, PAWR, MRPS33, RARG, SUPT6H, GNAQ, HIPK4, ADCY4, TBC1D19, ARL5B, MRTFA, RASL11B, SF3B5, EIF3E, PLPBP, FBXO34, NOCT,
MBLAC2, OTUD4, KIAA1191, FAM171A1, MARS2, AGTPBP1, FGF13, ZNF652, ANXA9, WARS2, DHX33, ISLR2, ARGLU1, TUT7, RNF10, PLPPR4, RAD51, PHYH, SKIDA1, RIMS4, NXT1, GALNT18, PDE1A, KIT, MCL1,
PLPP6, DBNDD2, B4GALT6, LRP12

Low expression (316):
MEI1, DYNLT5, UGT1A4, SPRYD7, KLHL25, GIPC2, POLK, CYP39A1, FERMT3, NRG2, CAMK2D, CAMP, LPIN1, PLD1, CCR2, FNDC8, PLCXD2, ARHGEF15, ZSCAN10, ILDR1, SNORC, SLC8A3, GPR153, RASA4, ZNF208,
VAV1, MBOAT1, NOVA1, CD48, ANKRD34C, PBK, LIPF, BMP8A, PBX3, SESN3, TIMM22, FAM193A, PTH, IMMP2L, LOC102723899, SLC12A3, SAMD4A, OGFOD3, MAPK12, PRUNE2, ZFP69, BBS2, LCTL, RPL12, CNTN5,
EEF1AKMT2, ALMS1, HYAL4, VWA8, VPS37A, HOXB2, WDFY4, PTGFR, MICAL3, TFPI2, DNMBP, PADI4, HHAT, HOXD10, UTS2, ARID1A, CDH7, OAS2, VWA5B2, PITPNM3, DENND2C, KCNH8, CA8, HDAC10, SPATA20,
ZNF658, SLC10A2, GLRA3, EVL, NPFFR2, RND1, ADISSP, ARRB1, LOC101929327, HIP1R, RSAD1, KCNT1, TLR2, CHML, PTCHD1, ING5, DNLZ, RNF152, ASF1A, GPR141, IRX4, FAM219B, DYNLT2B, GLB1L, CACNG4,
RRM1, PACSIN2, CTNNA3, TLR7, MYO10, LOC100505478, ZSCAN29, HEPHL1, COL16A1, WHRN, TBXA2R, GALNT12, EGFLAM, OR6K2, TCF21, GTF2IRD1, EPPIN-WFDC6, CIDEB, SCGB3A2, RDH12, LHFPL6, CUX2, SENP1, ATP8B2, KCTD19,
FAM184A, CST8, RAP2C, ZNF385A, GCNT2, GRIA4, GPX5, GALNT13, DDHD1, PEAR1, MAP6, TNNI3K, GPR75, MZF1, RGS7, R3HDML, KLRD1, TAS2R41, GSTCD, GOLT1A, CACNA2D2, APLP2, SFTPC, APC2, RBMS1,
SPINT4, RTL8C, TMTC4, UBAP2, GRIP2, TMOD1, PHACTR4, DSG3, TRIM66, MACROH2A2, KBTBD11, OR10S1, ZBTB7B, AICDA, TKTL1, NLRC5, HCAR2, FGF23, TTF2, PRPS1L1, GMNN, DNAJC11, PUDP, PACC1, USP50,
SFPQ, DLST, AKAP12, ADCYAP1, PPY, CEACAM20, UNC45B, PCSK7, MINAR1, SLA2, PI4K2B, LRIG3, IQCF1, ARL9, HLX, CER1, SPATA22, CSDC2, ADAMTS5, LHX5, PILRA, PDE6D, GSTM1, BCL2, PABPC4L,
BATF3, GATA1, RANGAP1, BATF, PDP2, DDX59, BCL2A1, EIF4EBP3, USP54, CITED1, PRKD1, IDO1, TIGD3, SPTLC2, GOLT1B, LGR5, L3MBTL4, GUSB, ANKRD60, CDH23, NUBPL, HHATL, NHERF2, KRT40, RHAG,
TAS2R40, FHIT, ABTB2, ISYNA1, LIMS1, SLC24A1, G6PD, CHRM2, AANAT, TMTC1, S1PR4, ACTN2, CCNO, OR10C1, FABP12, GDF2, CHRNB1, ART1, PSMB11, FGF12, KYAT1, VEGFB, MYOM3, IFT27, OR52L1,
ACSM4, SEPTIN10, OR6F1, CHD6, ETNPPL, ARHGEF40, RXFP4, MRGPRD, MYL12B, RPH3A, SHISAL2B, MAGEB1, KRT26, P2RY10, FGG, MYOM2, MTBP, MS4A8, VWA1, RBIS, IRAK3, ZNF598, ABCB11, RCAN2, FBXO3,
TAS2R46, NOC3L, ZNF627, ISL1, ABHD10, MMRN2, SLC18A3, RNASE10, MARVELD3, RNF144A, ITGA10, ARHGAP10, SYN3, TRIM47, NT5E, TMEM160, AGAP1, TTC39A, ACAP1, SCNN1G, UBD, ARHGEF10L, TAP1, ALKBH6, IRX2,
ENTPD2, METTL21C, MRPS7, SCAPER, FAM20C, ERG, CCR3, RINL, LY6G6D, APLN, MMP20, PICK1, GPR82, SAT1, HUS1, GPSM1
